DIS3L (Homo sapiens): relations recorded in curated interaction databases

DIS3L interacts with BICD2 (BioGRID) [PMID 28718761]; BRPF3 (BioGRID) [PMID 31753913]; BTG3 (IntAct) [PMID 35914814]; C1D (BioGRID) [PMID 33961781]; CDKN3 (BioGRID) [PMID 27432908]; CFAP184 (BioGRID) [PMID 33961781]; CNOT9 (BioGRID) [PMID 29395067]; DSCR9 (IntAct) [PMID 35914814]; EIF4E2 (IntAct/BioGRID) [PMID 20531386, 24981860]; EXOSC1 (IntAct/BioGRID) [PMID 20531386, 24981860, 26496610, 28514442, 33961781]; EXOSC10 (IntAct/BioGRID) [PMID 20531386, 24981860, 26496610]; EXOSC2 (IntAct/BioGRID) [PMID 20531386, 20531389, 24981860, 26496610, 33961781]; EXOSC3 (IntAct/BioGRID) [PMID 20531386, 20531389, 23756462, 24981860, 26186194, 26496610 and 2 more]; EXOSC4 (IntAct/BioGRID) [PMID 20531386, 24981860, 26496610, 33961781]; EXOSC5 (IntAct/BioGRID) [PMID 20531386, 24981860, 26496610, 33961781]; EXOSC6 (IntAct/BioGRID) [PMID 20531386, 24981860, 26496610]; EXOSC7 (IntAct/BioGRID) [PMID 20531386, 24981860, 26186194, 28514442, 33961781]; EXOSC8 (IntAct/BioGRID) [PMID 20531386, 24981860, 26186194, 26496610, 28514442, 33961781]; EXOSC9 (IntAct/BioGRID) [PMID 20531386, 24981860, 26496610]; EYA3 (BioGRID) [PMID 27432908]; GIGYF2 (IntAct/BioGRID) [PMID 20531386, 24981860, 26496610]; GTPBP1 (BioGRID) [PMID 29395067]; H2AX (IntAct/BioGRID) [PMID 26496610]; HBS1L (IntAct/BioGRID) [PMID 20531386, 24981860, 26496610, 33961781]; HSPA1A (IntAct/BioGRID) [PMID 20531386].
DIS3L interacts with HSPA1B (IntAct/BioGRID) [PMID 20531386]; HSPA7 (BioGRID) [PMID 20531386]; HUNK (IntAct) [PMID 35914814]; IQCN (IntAct/BioGRID) [PMID 28514442, 33961781]; LCN15 (IntAct/BioGRID) [PMID 26186194, 28514442, 33961781]; LIN9 (IntAct/BioGRID) [PMID 28514442, 33961781]; MIB1 (BioGRID) [PMID 31462741]; MPHOSPH6 (BioGRID) [PMID 24981860, 33961781]; MTREX (BioGRID) [PMID 20531386, 24981860]; PAXIP1 (BioGRID) [PMID 22990118]; PIP (BioGRID) [PMID 33961781]; RBM7 (BioGRID) [PMID 24981860]; RNF20 (BioGRID) [PMID 34133714]; RNF214 (BioGRID) [PMID 29395067]; SNRNP70 (IntAct/BioGRID) [PMID 26496610]; SPRED1 (IntAct) [PMID 32814053]; SRCAP (IntAct/BioGRID) [PMID 26496610]; STAT4 (IntAct/BioGRID) [PMID 35140242]; STAU1 (BioGRID) [PMID 29395067, 36232890]; THOP1 (BioGRID) [PMID 24981860]; XPO1 (BioGRID) [PMID 26673895]; ZCCHC8 (BioGRID) [PMID 24981860]; ZNF598 (IntAct/BioGRID) [PMID 20531386].
DIS3L is affected by magnesium(2+) (IntAct) [PMID 14681455, 17174896, 20531386, 23352926, 23439679, 23910895 and 2 more].
DIS3L is in a complex with EXOSC1 (IntAct/CORUM) [PMID 14681455, 17174896, 20531386, 20531389, 23352926, 23439679 and 3 more]; EXOSC10 (IntAct/CORUM) [PMID 14681455, 17174896, 20531386, 20531389, 23352926, 23439679 and 3 more]; EXOSC2 (IntAct/CORUM) [PMID 14681455, 17174896, 20531386, 20531389, 23352926, 23439679 and 3 more]; EXOSC3 (IntAct/CORUM) [PMID 14681455, 17174896, 20531386, 20531389, 23352926, 23439679 and 3 more]; EXOSC4 (IntAct/CORUM) [PMID 14681455, 17174896, 20531386, 20531389, 23352926, 23439679 and 3 more]; EXOSC5 (IntAct/CORUM) [PMID 14681455, 17174896, 20531386, 20531389, 23352926, 23439679 and 3 more]; EXOSC6 (IntAct/CORUM) [PMID 14681455, 17174896, 20531386, 20531389, 23352926, 23439679 and 3 more]; EXOSC7 (IntAct/CORUM) [PMID 14681455, 17174896, 20531386, 20531389, 23352926, 23439679 and 3 more]; EXOSC8 (IntAct/CORUM) [PMID 14681455, 17174896, 20531386, 20531389, 23352926, 23439679 and 3 more]; EXOSC9 (IntAct/CORUM) [PMID 14681455, 17174896, 20531386, 20531389, 23352926, 23439679 and 3 more]; MPHOSPH6 (CORUM) [PMID 20531389].